Organism: Caenorhabditis elegans
Source: WormBase anatomy annotations

Genes expressed here (39):
- lov-1 (Location of vulva defective 1): WBPaper00003680; WBPaper00024944
- hsp-43 (SHSP domain-containing protein): uncertain, WBPaper00004387
- ceh-13 (Homeobox protein ceh-13): WBPaper00005911
- gly-2 (Alpha-1,6-mannosylglycoprotein 6-beta-N-acetylglucosaminyltransferase): WBPaper00005377
- ldb-1 (LIM domain-binding protein 1;LIM interaction domain-containing protein): WBPaper00004360
- egl-2 (Potassium voltage-gated channel protein eag): uncertain, WBPaper00003771
- eff-1 (Protein kinase domain-containing protein): uncertain, WBPaper00005122
- kal-1 (WAP-type 'four-disulfide core): uncertain, WBPaper00005138
- stam-1 (Signal transducing adapter molecule 1): WBPaper00030801
- ins-2 (putative insulin-like peptide beta-type 2): WBPaper00004623
- bbs-5 (BBSome complex member bbs-5): WBPaper00013451
- sop-3 (Mediator complex subunit 1;Mediator of RNA polymerase II transcription subunit 1.1): WBPaper00004616
- flp-6 (QQDSEVEREMM): WBPaper00006506 | uncertain, WBPaper00024197
- unc-130 (Forkhead box protein unc-130): WBPaper00004380
- che-13 (Intraflagellar transport protein che-13): WBPaper00005786
- rcan-1 (Calcipressin-like protein): uncertain, WBPaper00005829
- flp-12 (FMRF-Like Peptide): uncertain, WBPaper00024197
- atp-2 (ATP synthase subunit beta, mitochondrial): WBPaper00024944
- klp-6 (Kinesin-like protein): WBPaper00025021
- che-2 (WD_REPEATS_REGION domain-containing protein): WBPaper00003761
- osm-5 (Intraflagellar transport protein 88 homolog): WBPaper00004603
- unc-18 (Acetylcholine regulator unc-18): uncertain, WBPaper00028400
- bas-1 (Aromatic-L-amino-acid decarboxylase): uncertain, WBPaper00024422
- mec-6 (Mechanosensory abnormality protein 6): WBPaper00005591
- osm-9 (Ion transport domain-containing protein): WBPaper00031243
- cwp-5 (Coexpressed With Polycystins): WBPaper00036024
- eat-20 (Abnormal pharyngeal pumping eat-20): WBPaper00003907
- pkd-2 (Polycystin-2): WBPaper00003680; WBPaper00004854; WBPaper00024944; 3 more
- flp-17 (FMRF-Like Peptide): WBPaper00006506 | uncertain, WBPaper00024197
- arl-6 (ADP-ribosylation factor-like protein 6): WBPaper00024444
- flp-5 (GAKFIRF-amide): WBPaper00006506 | uncertain, WBPaper00024197
- mab-3 (Protein male abnormal 3): WBPaper00004324
- chn-1 (E3 ubiquitin-protein ligase CHIP): uncertain, WBPaper00006537
- nphp-1 (Nephrocystin-1-like protein): WBPaper00025076
- mab-20 (Semaphorin-2A): WBPaper00003939
- nhr-22 (Nuclear hormone receptor family member nhr-22): uncertain, WBPaper00006194
- flp-19 (WANQVRF-amide): uncertain, WBPaper00024197
- nphp-4 (uncharacterized protein): WBPaper00025076
- arl-13 (ADP-ribosylation factor-like protein 13B): WBPaper00024444

Genes expressed here: WBPaper00024175 (4):
bbs-2, bbs-1, bbs-8, osm-12

Genes expressed here: uncertain, WBPaper00013489 (13):
- AH6.3 (uncharacterized protein)
- aptf-4 (Transcription factor aptf-4)
- ceh-48 (One cut domain family member)
- ces-2 (Transcription factor ces-2)
- cwp-1 (uncharacterized protein)
- cwp-2 (uncharacterized protein)
- cwp-3 (Coexpressed With Polycystins)
- cwp-4 (Coexpressed With Polycystins)
- egl-46 (Transcription factor egl-46)
- hlh-10 (Helix-loop-helix protein 10)
- srw-140 (G-protein coupled receptors family 1 profile domain-containing protein)
- tbb-4 (Tubulin beta-4 chain)
- twk-9 (Potassium channel domain-containing protein;TWiK family of potassium channels protein 9)

Structure: R5BR
Post-embryonic cell of pedigree V6R.ppppaapa, male sensory rays, neuron, darkly staining tip, open to outside.
Identifier: WBbt:0004021
Synonyms: V6R.ppppaapa
Parent terms: is a post-embryonic cell; is a R5B; part of ray 5 right
